microRNA set: RPL22
Species: Homo sapiens
Database: miEAA, NPInter mature

microRNAs (70):
- hsa-miR-103a-2-5p
- hsa-miR-107
- hsa-miR-1244
- hsa-miR-1255a
- hsa-miR-1255b-5p
- hsa-miR-125b-2-3p
- hsa-miR-1276
- hsa-miR-1277-3p
- hsa-miR-1299
- hsa-miR-1302
- hsa-miR-132-3p
- hsa-miR-138-1-3p
- hsa-miR-141-3p
- hsa-miR-146a-3p
- hsa-miR-146b-3p
- hsa-miR-15b-3p
- hsa-miR-1915-3p
- hsa-miR-193b-3p
- hsa-miR-200a-5p
- hsa-miR-203a-3p
- hsa-miR-212-3p
- hsa-miR-23b-3p
- hsa-miR-29a-3p
- hsa-miR-29b-2-5p
- hsa-miR-29c-3p
- hsa-miR-300
- hsa-miR-302b-3p
- hsa-miR-302d-3p
- hsa-miR-3117-3p
- hsa-miR-3122
- hsa-miR-3137
- hsa-miR-3148
- hsa-miR-3169
- hsa-miR-3190-5p
- hsa-miR-3192-5p
- hsa-miR-3199
- hsa-miR-33a-3p
- hsa-miR-365a-3p
- hsa-miR-367-3p
- hsa-miR-381-3p
- hsa-miR-412-3p
- hsa-miR-421
- hsa-miR-4268
- hsa-miR-4279
- hsa-miR-4298
- hsa-miR-4311
- hsa-miR-4314
- hsa-miR-4317
- hsa-miR-4323
- hsa-miR-4326
- hsa-miR-449b-3p
- hsa-miR-489-3p
- hsa-miR-493-5p
- hsa-miR-500a-3p
- hsa-miR-505-3p
- hsa-miR-518a-3p
- hsa-miR-526b-3p
- hsa-miR-527
- hsa-miR-551b-3p
- hsa-miR-556-3p
- hsa-miR-570-3p
- hsa-miR-582-3p
- hsa-miR-589-3p
- hsa-miR-590-3p
- hsa-miR-607
- hsa-miR-655-3p
- hsa-miR-670-3p
- hsa-miR-875-3p
- hsa-miR-877-3p
- hsa-miR-888-3p
